Organism: Homo sapiens
Source: Harmonizome dataset Sanger Dependency Map Cancer Cell Line Proteomics
Set type: cell line
Association: gene-cell line associations by differential expression of genes across cell lines
Measurement: protein expression by mass spectrometry

Higher abundance (98):
EXOSC3, LOC101060177, SYNGR1, GTPBP6, SLC25A3, NRM, WNK3, DHCR24, NDUFAF1, PYGB, CISD1, SAR1A, CDC42EP1, GOLPH3L, EMD, CNN3, SRSF4, CTDSPL2, AGPS, GNB1, MICB, POLR1B, NME7, GTPBP10, GSTM2,
LAYN, VMA21, HNRNPR, ABCD3, ZC3H7B, JUND, PHF6, NF2, LNPEP, RBMS2, PPP6R2, TRMT61A, PIPOX, PRKCI, RAB8B, LOC105374608, DDX50, RAB34, VAMP7, LRRFIP2, BAZ2A, GNAS, ANKHD1, TCHH, ANLN,
NSUN5, CLK3, NHERF2, SNRNP200, JAG1, PRPF8, GNAI3, RETSAT, MYH14, PTGR3, RPS9, FHOD1, PODXL, RALYL, WAPL, CLTCL1, SHMT2, TFIP11, SEC22B, ZNF644, RRP9, FUNDC2, MRI1, PPP1CC, EPB41L1,
GPD2, GPC4, RAB14, AP2M1, SLC25A5, KMT2D, UBN1, MTFP1, D2HGDH, RTN3, SLC23A3, ALMS1, MED10, SLC4A2, THOC2, MAP3K20, DIABLO, RAB5C, NES, ITSN1, MTOR, SLC16A1, ARF4

Lower abundance (97):
CSTB, PDK1, RBM45, NFIB, AAGAB, INPP1, GYG1, POLR1C, LINC00428, CPQ, GTF3C5, FOXP1, LOC102723922, LLPH, GAK, MTA3, SNX15, OGFR, AARS2, GYS1, GM2A, TIMM10B, ATP6V1F, KLF16, SUMO1,
PHF10, NUDCD2, MOCS2, TRPT1, DPP7, NBN, PRPF3, NIT2, MLLT11, NHSL3, POLR1D, GOLGA1, MED29, ZMYM3, UBQLN1, NDRG3, PRPF31, DNPH1, ABCF3, CDK5, EIF2B2, PHAX, YTHDF3, UBA5, GGA2,
LOC105376559, HAUS7, TBC1D10A, MAN1A1, WDR13, RBM26, TCERG1, RWDD4, CDK5RAP3, ARPC5L, PRPSAP2, GLG1, SMC1B, POLR2I, MEF2B, OTUD4, TTC17, PLXDC2, CIROZ, NOL8, KPNA4, AUH, ARID2, REPIN1, PPP6R1,
SSB, MPHOSPH8, EVI2B, CDC26, SNRPF, CXorf38, LSM1, B4GALT1, TRAPPC5, GTPBP3, MARCKSL1, CCS, SURF6, HSD17B11, CHTF8, STX3, SCIN, DIS3, RELA, LSM14B, THYN1, UGGT1

Set: GB-1
cell line derived from Glioblastoma Tumour (Cell Model Passports, SIDM00581)
Link: https://cellmodelpassports.sanger.ac.uk/passports/SIDM00581
